normal actomyosin contractile ring localization
Schizosaccharomyces pombe, PomBase single-locus phenotype annotations

A cellular process phenotype observed in the vegetative growth phase of the life cycle in which actomyosin contractile ring localization is normal (i.e. indistinguishable from wild type). Actomyosin contractile ring localization is the part of cytokinesis in which the actomyosin contractile ring is assembled and/or maintained in a specific location.

Identifier: FYPO:0006005
Synonyms: normal actomyosin contractile ring localisation; normal actomyosin contractile ring localization during vegetative growth; normal actomyosin contractile ring positioning; normal cytokinetic contractile ring localization; normal mitotic actomyosin contractile ring localization; normal mitotic contractile ring localization
Parent terms: is a localization phenotype during vegetative growth; is a normal actomyosin contractile ring organization

Genes whose perturbation gives this phenotype (4):
- bgs1 (primary septum and spore wall linear 1,3-beta-glucan synthase catalytic subunit Bgs1): cps1-191 (unknown, Not assayed or wild type, microscopy) PMID:19075108; cps1-191 (unknown, Not assayed or wild type, microscopy) PMID:12791993
- cdc25 (protein tyrosine phosphatase Cdc25): cdc25-dD (unknown, Not assayed or wild type, microscopy) PMID:31553675
- mid1 (anillin-related medial ring protein Mid1): mid1-3A (amino_acid_mutation, Not assayed or wild type, microscopy) PMID:25959226
- pkd2 (plasma membrane TRP-like calcium ion channel Pkd2): pkd2+ (wild_type, Knockdown, microscopy) PMID:31116668
